Golgi Associated Vesicle Biogenesis
Rattus norvegicus, Reactome, Enrichment Map gene sets

Identifier: R-RNO-432722.1
Note: members projected from human orthologs

Genes (58):
- Ftl1 (ferritin light chain 1)
- Snx2 (sorting nexin 2)
- Vamp2 (vesicle-associated membrane protein 2)
- Bloc1s4 (biogenesis of lysosomal organelles complex 1 subunit 4)
- Clint1 (clathrin interactor 1)
- Necap1 (NECAP endocytosis associated 1)
- Picalm (phosphatidylinositol binding clathrin assembly protein)
- Ap1m1 (adaptor related protein complex 1 subunit mu 1)
- Arrb1 (arrestin, beta 1)
- Ocrl (OCRL, inositol polyphosphate-5-phosphatase)
- Snapin (SNAP-associated protein)
- Golgb1 (golgin B1)
- Ap1b1 (adaptor related protein complex 1 subunit beta 1)
- Arf1 (ARF GTPase 1)
- Ap1s1 (adaptor related protein complex 1 subunit sigma 1)
- Tbc1d8b (TBC1 domain family member 8B)
- Yipf6 (Yip1 domain family, member 6)
- Ap3s1 (adaptor related protein complex 3 subunit sigma 1)
- Sh3d19 (SH3 domain containing 19)
- Ap1s2 (adaptor related protein complex 1 subunit sigma 2)
- Vamp7 (vesicle-associated membrane protein 7)
- Tgoln2 (trans-golgi network protein 2)
- Sh3gl2 (SH3 domain containing GRB2 like 2, endophilin A1)
- Dtnbp1 (dystrobrevin binding protein 1)
- Pik3c2a (phosphatidylinositol-4-phosphate 3-kinase, catalytic subunit type 2 alpha)
- Ap4e1 (adaptor related protein complex 4 subunit epsilon 1)
- Dnajc6 (DnaJ heat shock protein family (Hsp40) member C6)
- Ap1m2 (adaptor related protein complex 1 subunit mu 2)
- Txndc5 (thioredoxin domain containing 5)
- Bloc1s3 (biogenesis of lysosomal organelles complex-1, subunit 3)
- Sort1 (sortilin 1)
- Snx5 (sorting nexin 5)
- Dnm2 (dynamin 2)
- Tfrc (transferrin receptor)
- Ap3b1 (adaptor related protein complex 3 subunit beta 1)
- Cltc (clathrin heavy chain)
- Vamp8 (vesicle-associated membrane protein 8)
- Ap1g1 (adaptor related protein complex 1 subunit gamma 1)
- Napa (NSF attachment protein alpha)
- Igf2r (insulin-like growth factor 2 receptor)
- Fth1 (ferritin heavy chain 1)
- Ftl1l2 (ferritin light chain 1 like 2)
- Snx9 (sorting nexin 9)
- Bloc1s1 (biogenesis of lysosomal organelles complex-1, subunit 1)
- Rab5c (RAB5C, member RAS oncogene family)
- Acbd3 (acyl-CoA binding domain containing 3)
- Hip1r (huntingtin interacting protein 1 related)
- Bloc1s6 (biogenesis of lysosomal organelles complex 1 subunit 6)
- Gak (cyclin G associated kinase)
- Tpd52 (tumor protein D52)
- Cpd (carboxypeptidase D)
- Hspa8 (heat shock protein family A (Hsp70) member 8)
- Ap4b1 (adaptor related protein complex 4 subunit beta 1)
- Pum1 (pumilio RNA-binding family member 1)
- Clta (clathrin, light chain A)
- Ap1s3 (adaptor related protein complex 1 subunit sigma 3)
- Tpd52l1 (TPD52 like 1)
- Fth1-ps5 (ferritin heavy chain 1, pseudogene 5)
